# Best1 retinopathy

Organism: Homo sapiens
Source: Enrichr library Rare Diseases AutoRIF Gene Lists
Set type: genes associated with a disease
Resource: https://amp.pharm.mssm.edu/geneshot/

Genes (108):
- ABCA4 (ATP binding cassette subfamily A member 4)
- ACD (ACD shelterin complex subunit and telomerase recruitment factor)
- AFM (afamin)
- ANO1 (anoctamin 1)
- BEST1 (bestrophin 1)
- BEST2 (bestrophin 2)
- BEST3 (bestrophin 3)
- BEST4 (bestrophin 4)
- BMP4 (bone morphogenetic protein 4)
- C1QTNF5 (C1q and TNF related 5)
- C3 (complement C3)
- C6 (complement C6)
- CA2 (carbonic anhydrase 2)
- CACNA1D (calcium voltage-gated channel subunit alpha1 D)
- CAV1 (caveolin 1)
- CD55 (CD55 molecule (Cromer blood group))
- CDH3 (cadherin 3)
- CDHR1 (cadherin related family member 1)
- CERKL (CERK like autophagy regulator)
- CFH (complement factor H)
- CHRNA3 (cholinergic receptor nicotinic alpha 3 subunit)
- CIC (capicua transcriptional repressor)
- CLC (Charcot-Leyden crystal galectin)
- CLCA1 (chloride channel accessory 1)
- CLCN4 (Cl-/H+ antiporter 4)
- CLIC6 (CLIC family member 6)
- CNGB3 (cyclic nucleotide gated channel subunit beta 3)
- COL8A2 (collagen type VIII alpha 2 chain)
- CRB1 (crumbs cell polarity complex component 1)
- CRX (cone-rod homeobox)
- EFEMP1 (EGF-like fibulin extracellular matrix protein 1)
- ELOVL4 (ELOVL fatty acid elongase 4)
- ENO1 (enolase 1)
- ERG (ETS transcription factor ERG)
- FAM161A (FAM161 centrosomal protein A)
- FBLN5 (fibulin 5)
- FSCN2 (fascin actin-bundling protein 2, retinal)
- FTH1 (ferritin heavy chain 1)
- GCA (grancalcin)
- GDNF (glial cell derived neurotrophic factor)
- GLS (glutaminase)
- GRAMD2B (GRAM domain containing 2B)
- GUCA1A (guanylate cyclase activator 1A)
- GUCY2D (guanylate cyclase 2D, retinal)
- HLA-A (major histocompatibility complex, class I, A)
- HLA-B (major histocompatibility complex, class I, B)
- HLA-C (major histocompatibility complex, class I, C)
- HPRT1 (hypoxanthine phosphoribosyltransferase 1)
- HTRA1 (HtrA serine peptidase 1)
- ICAM1 (intercellular adhesion molecule 1)
- IMPDH1 (inosine monophosphate dehydrogenase 1)
- IMPG1 (interphotoreceptor matrix proteoglycan 1)
- IMPG2 (interphotoreceptor matrix proteoglycan 2)
- INPP5E (inositol polyphosphate-5-phosphatase E)
- JAG1 (jagged canonical Notch ligand 1)
- KCNN4 (potassium calcium-activated channel subfamily N member 4)
- KIF11 (kinesin family member 11)
- KLF4 (KLF transcription factor 4)
- MAK (male germ cell associated kinase)
- MARS1 (methionyl-tRNA synthetase 1)
- MERTK (MER proto-oncogene, tyrosine kinase)
- MITF (melanocyte inducing transcription factor)
- MMP9 (matrix metallopeptidase 9)
- MYC (MYC proto-oncogene, bHLH transcription factor)
- NMS (neuromedin S)
- NPHP1 (nephrocystin 1)
- NPS (neuropeptide S)
- P2RY2 (purinergic receptor P2Y2)
- PAK2 (p21 (RAC1) activated kinase 2)
- PITPNA (phosphatidylinositol transfer protein alpha)
- POLE (DNA polymerase epsilon, catalytic subunit)
- PPHLN1 (periphilin 1)
- PRL (prolactin)
- PROM1 (prominin 1)
- PRPF31 (pre-mRNA processing factor 31)
- PRPF8 (pre-mRNA processing factor 8)
- PRPH (peripherin)
- PRPH2 (peripherin 2)
- RBM39 (RNA binding motif protein 39)
- RDH12 (retinol dehydrogenase 12)
- RDH5 (retinol dehydrogenase 5)
- RHO (rhodopsin)
- RP1 (RP1 axonemal microtubule associated)
- RP1L1 (RP1 like 1)
- RPE (ribulose-5-phosphate-3-epimerase)
- RPE65 (retinoid isomerohydrolase RPE65)
- RPGR (retinitis pigmentosa GTPase regulator)
- RPGRIP1 (RPGR interacting protein 1)
- RS1 (retinoschisin 1)
- SEMA4A (semaphorin 4A)
- SHH (sonic hedgehog signaling molecule)
- SMAD1 (SMAD family member 1)
- SMAD5 (SMAD family member 5)
- SOD1 (superoxide dismutase 1)
- SOD2 (superoxide dismutase 2)
- SOD3 (superoxide dismutase 3)
- SOX2 (SRY-box transcription factor 2)
- SPATA7 (spermatogenesis associated 7)
- SRF (serum response factor)
- TG (thyroglobulin)
- TIMP3 (TIMP metallopeptidase inhibitor 3)
- TNF (tumor necrosis factor)
- TOPORS (TOP1 binding arginine/serine rich protein, E3 ubiquitin ligase)
- TPP1 (tripeptidyl peptidase 1)
- TRIM27 (tripartite motif containing 27)
- VDAC3 (voltage dependent anion channel 3)
- VEGFA (vascular endothelial growth factor A)
- VIT (vitrin)
